primary autosomal recessive microcephaly 29
Drosophila melanogaster, Alliance of Genome Resources disease annotations

A primary autosomal recessive microcephaly that is characterized by small head circumference apparent at birth and associated with global developmental delay, impaired intellectual development, speech delay, and behavioral abnormalities and that has material basis in homozygous mutation in the PDCD6IP gene on chromosome 3p22.

Identifier: DOID:0051040
Synonyms: MCPH29
Parent terms: is a autosomal recessive primary microcephaly
Evidence codes: IEA electronic annotation

Associated genes (1):
- ALiX (ALG-2 interacting protein X): implicated via orthology, IEA based on PDCD6IP (Hsa)
